Organism: Homo sapiens
Source: Gene Ontology annotations
Aspect: biological process
Evidence codes: IDA direct assay; IMP mutant phenotype

Genes annotated directly (3):
- CLTC (clathrin heavy chain): involved in, IMP PMID:23509262; IDA PMID:24251095
- AP2A1 (adaptor related protein complex 2 subunit alpha 1): involved in, IMP PMID:23509262; IDA PMID:24251095
- TGFB1 (transforming growth factor beta 1): involved in, IDA (occurs in skin fibroblast) PMID:17324121

GO term: negative regulation of hyaluronan biosynthetic process
Any process that stops, prevents or reduces the frequency, rate or extent of hyaluronan biosynthetic process.
Identifier: GO:1900126
Synonyms: down regulation of hyaluronan anabolism; down regulation of hyaluronan biosynthesis; down regulation of hyaluronan biosynthetic process; down regulation of hyaluronan formation; down regulation of hyaluronan synthesis; down-regulation of hyaluronan anabolism
Parent terms: is a negative regulation of macromolecule biosynthetic process; is a negative regulation of carbohydrate metabolic process; is a regulation of hyaluronan biosynthetic process
Regulates: negatively regulates hyaluronan biosynthetic process
